Cacodylic Acid
Homo sapiens, Harmonizome dataset CTD Gene-Chemical Interactions

Link: http://ctdbase.org/detail.go?type=chem&acc=D002101
Set type: chemical
Association: gene-chemical associations by manual literature curation
Measurement: association by literature curation

Genes (23):
OGG1 CASP12 GSTM1 PTGS2 GSTT1 BAD CCND1 BCL2 CHAT ABCC3 GSTA2 CDKN1A ABCC2 CASP9 CAT CASP3 CASP8 AS3MT ACHE SLCO1B1 APP TNF ABCC1
